T69-Brown-Adipose Female 2W
Rattus norvegicus, Enrichr library MoTrPAC 2023

Set type: genes responding to endurance training in rat tissues
Resource: https://motrpac-data.org/

Up-regulated or higher (42):
- Smad9 (SMAD family member 9)
- AABR07022113.1
- Kcnip2 (potassium voltage-gated channel interacting protein 2)
- Tnnt2 (troponin T2, cardiac type)
- Rec114 (REC114 meiotic recombination protein)
- Nup210l (nucleoporin 210-like)
- Gabpb1l (GA binding protein transcription factor, beta subunit 1-like)
- Kiss1r (KISS1 receptor)
- Szt2 (SZT2 subunit of KICSTOR complex)
- Hcn3 (hyperpolarization-activated cyclic nucleotide-gated potassium channel 3)
- Slc30a2 (solute carrier family 30 member 2)
- Ucn (urocortin)
- Sec1 (secretory blood group 1)
- Edil3 (EGF like and discoidin domains 3)
- AC117919.1
- Gmnc (geminin coiled-coil domain containing)
- Cct8l2 (chaperonin containing TCP1 subunit 8 like 2)
- Mmp11 (matrix metallopeptidase 11)
- Cetn3 (centrin 3)
- AABR07021596.3
- Gnmt (glycine N-methyltransferase)
- AABR07028998.1
- AABR07057150.1
- Pnck (pregnancy up-regulated nonubiquitous CaM kinase)
- Ndrg1 (N-myc downstream regulated 1)
- Magea13 (MAGE family member A13)
- Col23a1 (collagen type XXIII alpha 1 chain)
- Slc5a8 (solute carrier family 5 member 8)
- Natd1 (N-acetyltransferase domain containing 1)
- Ino80b (INO80 complex subunit B)
- AABR07024542.1
- Cracr2b (calcium release activated channel regulator 2B)
- LOC102555924 (uncharacterized LOC102555924)
- Lrrc74b (leucine rich repeat containing 74B)
- Col4a3 (collagen type IV alpha 3 chain)
- LOC120097976 (small nucleolar RNA SNORA24)
- Col25a1 (collagen type XXV alpha 1 chain)
- Polr2h (RNA polymerase II, I and III subunit H)
- Gpbp1l2 (GC-rich promoter binding protein 1-like 2)
- Clec2dl1 (C-type lectin domain family 2 member D-like 1)
- Ibsp (integrin-binding sialoprotein)
- Fgd1 (FYVE, RhoGEF and PH domain containing 1)

Down-regulated or lower (142):
Ccl20, Izumo1r, Ccl5, Gpr15, Gbp5, Tnfrsf14, Trpm2, Ocstamp, Fgf23, Gbp2, Septin6, Hmgb2-ps6, Itgax, Ripk4, AABR07035650.1, Akna, AC110846.1, Vsx1, AABR07065699.4, Parpbp, LOC120102704, AABR07044354.1, Kcnj15, Insl3, Acsbg2,
Il23r, Ido2, Sema4a, RT1-Bb, Irf1, Igkvl15, Irgm, Mia, Cfap418, AABR07031972.1, AABR07034739.1, Cyp4f4, Aqp2, Lcn2, Lcp1, Il18rap, Nefl, Mdfi, Usp44, Ciita, AABR07051639.1, Cd44, AABR07051611.1, Psmb9, AABR07015917.1,
Diaph3, Ly49s5, Igtp, Myo1f, AABR07051533.2, Cd300ldl1, Nfam1, F7, Nat8b, AABR07004894.1, Hes5, Ago4, Gng5-ps4, Clec4a2, Mfap4, Ankle1, AABR07051670.1, Zfp575, Ccdc88b, Art2b, Dyrk3, Itgal, AABR07002779.1, Fgr, Slpi-ps1,
Marchf10, Tmigd3, Mfsd6l, Gpr55, Zp3, AABR07052894.1, Cd6, Il36b, AABR07065656.4, Cotl1, Tmem163, RF00017, AABR07006033.1, Tap1, Oc90, AABR07065705.3, AC109737.1, Scnn1g, Kcng1, Hbe1, Ngp, Garin3, Kcns1, Rtkn2, Ccl12,
Cip2a, Acap1, Lck, Cacng8, AABR07034730.3, Plac8, AABR07065823.2, Ly49i4, Bhmt, Irf8, AABR07051592.2, Ctla4, Coro1a, Lyz2, Ccr7, AABR07051563.1, Gbp7, AABR07065750.2, C3, Ncf1, AABR07051692.1, Mcoln2, AABR07065812.2, Themis, Dsg1,
Ms4a4c, Pax5, Ifgga2l1, Xkrx, Vcam1, Ccr8, Ccl17, Pik3cb, Dbf4, Hmgb1l2, RT1-A1, Armh3, Rps29-ps17, Ccr4, Ubd, Cyfip2, Igkv2-112l2
